# NEK9

Organism: Homo sapiens
Source: miEAA, NPInter mature

microRNAs (61):
- hsa-miR-1276
- hsa-miR-128-3p
- hsa-miR-1283
- hsa-miR-1286
- hsa-miR-138-2-3p
- hsa-miR-153-3p
- hsa-miR-1911-3p
- hsa-miR-200b-3p
- hsa-miR-200c-3p
- hsa-miR-205-3p
- hsa-miR-2115-3p
- hsa-miR-22-3p
- hsa-miR-28-3p
- hsa-miR-29b-1-5p
- hsa-miR-29b-2-5p
- hsa-miR-302d-3p
- hsa-miR-3123
- hsa-miR-3129-5p
- hsa-miR-3159
- hsa-miR-3163
- hsa-miR-3174
- hsa-miR-324-3p
- hsa-miR-330-3p
- hsa-miR-34a-3p
- hsa-miR-34b-3p
- hsa-miR-34c-3p
- hsa-miR-367-3p
- hsa-miR-370-3p
- hsa-miR-371a-3p
- hsa-miR-372-3p
- hsa-miR-421
- hsa-miR-425-3p
- hsa-miR-4279
- hsa-miR-4282
- hsa-miR-429
- hsa-miR-4298
- hsa-miR-4311
- hsa-miR-448
- hsa-miR-449a
- hsa-miR-449b-3p
- hsa-miR-450b-3p
- hsa-miR-452-3p
- hsa-miR-483-3p
- hsa-miR-515-3p
- hsa-miR-519e-3p
- hsa-miR-520d-3p
- hsa-miR-524-3p
- hsa-miR-525-3p
- hsa-miR-541-3p
- hsa-miR-548v
- hsa-miR-554
- hsa-miR-558
- hsa-miR-582-3p
- hsa-miR-583
- hsa-miR-615-3p
- hsa-miR-642a-5p
- hsa-miR-6893-3p
- hsa-miR-708-3p
- hsa-miR-769-3p
- hsa-miR-877-3p
- hsa-miR-9-3p
